# Progenitor cell, Thalamus

Organism: Homo sapiens
Source: CellMarker 2.0
Tissue: Thalamus
Condition: normal

Marker genes (1):
- PAX6 (paired box 6): experiment (PMID 30799279)

Cell Ontology: CL:0011026
Papers: hESC-Derived Thalamic Organoids Form Reciprocal Projections When Fused with Cortical Organoids. Cell stem cell 2019 (PMID 30799279)
